PCDH12
Homo sapiens, Harmonizome dataset Pathway Commons Protein-Protein Interactions

protocadherin 12. This gene belongs to the protocadherin gene family, a subfamily of the cadherin superfamily. The encoded protein consists of an extracellular domain containing 6 cadherin repeats, a transmembrane domain and a cytoplasmic tail that differs from those of the classical cadherins. The gene localizes to the region on chromosome 5 where the protocadherin gene clusters reside. The exon organization of this transcript is similar to that of the gene cluster transcripts, notably the first large exon, but no significant sequence homology exists. The function of this cellular adhesion protein is undetermined but mouse protocadherin 12 does not bind catenins and appears to have no affect on cell migration or growth. [provided by RefSeq, Jul 2008] (NCBI Entrez Gene Database, 51294)

Link: http://www.ncbi.nlm.nih.gov/gene/51294
Set type: interacting protein
Association: protein-protein associations from low-throughput or high-throughput protein-protein interaction data
Measurement: association by data aggregation

Genes (14):
CTNND1 ERBB3 EGFR ERBB2 CSNK2A1 CSNK2A2 FYN SRC MYBPC2 FER PTPN1 CTNND2 ERBB4 CSNK2B
